Compound: PD095810
Species: Homo sapiens
Database: Probes & Drugs

Targets (4):
- FABP2 (fatty acid binding protein 2): biochemical pActivity 5.41
- FABP3 (fatty acid binding protein 3): biochemical pActivity 5.01
- FABP4 (fatty acid binding protein 4): biochemical pActivity 5.89
- FABP5 (fatty acid binding protein 5): biochemical pActivity 4.85
